Disease: glycosylphosphatidylinositol biosynthesis defect 17
Species: Homo sapiens
Database: GenCC gene-disease validity submissions
Identifier: MONDO:0060724

Genes (1):
- PIGH (phosphatidylinositol glycan anchor biosynthesis class H): limited (autosomal recessive, Ambry Genetics); limited (autosomal recessive, ClinGen) PMID:9463366 PMID:29573052; strong (autosomal recessive, Labcorp Genetics (formerly Invitae)) PMID:29573052 PMID:29603516; strong (autosomal recessive, G2P) PMID:29573052 PMID:29603516; 1 more
